Organism: Caenorhabditis elegans
Source: WormBase phenotype annotations

Genes whose perturbation gives this phenotype (129):
- bus-1 (Acyltransferase): (allele) WB:WBVar00144909
- C03H5.10 (ncRNA): (RNAi) WBPaper00035215
- pas-5 (Proteasome subunit alpha type-5): (RNAi) WBPaper00045401
- jnk-1 (Stress-activated protein kinase jnk-1): (allele) WBPaper00033445
- B0412.7 (ncRNA): (RNAi) WBPaper00035215
- skn-1 (BZIP domain-containing protein;Protein skinhead-1): (allele) WBPaper00055320
- abl-1 (F-actin binding domain-containing protein;Tyrosine-protein kinase;Tyrosine-protein kinase abl-1): (RNAi) WBPaper00027729
- glp-4 (Valine--tRNA ligase): (allele) WBPaper00035490
- vha-2 (V-type proton ATPase 16 kDa proteolipid subunit c 3): (allele) WBPaper00066743
- T25F10.9 (ncRNA): (allele) WBPaper00055320
- frpr-10 (G-protein coupled receptors family 1 profile domain-containing protein): (allele) WBPaper00032196
- Y47G6A.15 (DUF148 domain-containing protein): (RNAi) WBPaper00045829
- bus-2 (Hexosyltransferase): (allele) WB:WBVar00144918
- vha-3 (V-type proton ATPase 16 kDa proteolipid subunit 2/3): (allele) WBPaper00066743
- spg-7 (AFG3-like protein spg-7): (RNAi) WBPaper00045829
- rps-19 (Small ribosomal subunit protein eS19): (RNAi) WBPaper00035215
- rps-3A (Small ribosomal subunit protein eS1): (RNAi) WBPaper00035215
- osm-11 (Notch ligand osm-11): (allele) WBPaper00032031
- bus-17 (Hexosyltransferase): (allele) WB:WBVar00145005
- ces-1 (C2H2-type domain-containing protein): (RNAi) WBPaper00046695
- hlh-8 (Twist-related protein): (RNAi) WBPaper00046695
- jun-1 (BZIP domain-containing protein;Transcription factor jun-1): (allele) WBPaper00038231
- octr-1 (G-protein coupled receptors family 1 profile domain-containing protein): (allele) WBPaper00032196
- npr-8 (G-protein coupled receptors family 1 profile domain-containing protein;putative G-protein coupled receptor npr-8): (allele) WBPaper00032196
- rps-15A (Ribosomal Protein, Small subunit): (RNAi) WBPaper00035215
- rps-10 (Plectin/eS10 N-terminal domain-containing protein): (RNAi) WBPaper00035215
- mes-1 (Protein mes-1): (allele) WBPaper00035490; (allele) WBPaper00048679
- rhy-1 (Regulator of hypoxia-inducible factor 1): (allele) WBPaper00037627
- npr-9 (Galanin-like G-protein coupled receptor npr-9): (allele) WBPaper00049576
- F56A8.3 (Disease resistance R13L4/SHOC-2-like LRR domain-containing protein;uncharacterized protein): (RNAi) WBPaper00046695
- xtr-1 (MX region of TRA-2 Related): (allele) WBPaper00048679
- bus-8B (Alpha-1,3/1,6-mannosyltransferase ALG2): (allele) WB:WBVar00144929
- age-1 (Phosphatidylinositol 3-kinase age-1): (allele) WBPaper00055320
- bus-15: (allele) WB:WBVar00144939
- rps-15 (Small ribosomal subunit protein uS19): (RNAi) WBPaper00035215
- bus-3: (allele) WB:WBVar00144927
- F08B1.8 (ncRNA): (RNAi) WBPaper00041045
- rps-5 (Small ribosomal subunit protein uS7): (RNAi) WBPaper00035215
- T25F10.7 (ncRNA): (allele) WBPaper00055320
- rps-24 (Small ribosomal subunit protein eS24): (RNAi) WBPaper00035215
- rps-17 (Small ribosomal subunit protein eS17): (RNAi) WBPaper00035215
- rps-7 (Small ribosomal subunit protein eS7): (RNAi) WBPaper00035215
- bus-10 (uncharacterized protein): (allele) WB:WBVar00144933
- rps-9 (Small ribosomal subunit protein uS4): (RNAi) WBPaper00035215
- trx-1 (Thioredoxin-1): (allele) WBPaper00065541
- aco-1 (Cytoplasmic aconitate hydratase): (RNAi) WBPaper00045693
- vhp-1 (Tyrosine-protein phosphatase vhp-1;protein-tyrosine-phosphatase): (allele) WBPaper00049281; (RNAi) WBPaper00024299; (RNAi) WBPaper00044013; 2 more
- gly-14 (Alpha-1,3-mannosyl-glycoprotein 2-beta-N-acetylglucosaminyltransferase): (RNAi) WBPaper00028824
- F54F7.8 (Ovule protein): (allele) WBPaper00048679
- rle-1 (Regulation of longevity by E3 ubiquitin-protein ligase): (allele) WBPaper00029081; (RNAi) WBPaper00044737
- ins-7 (Insulin-like peptide 7;putative insulin-like peptide beta-type 4): (RNAi) WBPaper00032267
- rps-8 (Small ribosomal subunit protein eS8): (RNAi) WBPaper00035215
- rps-11 (Small ribosomal subunit protein uS17): (RNAi) WBPaper00035215
- aqp-1 (Aquaporin): (RNAi) WBPaper00035403
- dpy-7 (Cuticle collagen dpy-7): (allele) WBPaper00061220
- C16D2.1 (Skp1-related protein): (allele) WBPaper00038231
- dbl-1 (Protein dbl-1): (allele) WBPaper00055320
- rps-27 (Small ribosomal subunit protein eS27): (RNAi) WBPaper00035215
- clec-4 (C-type LECtin): (allele) WBPaper00061236
- vps-72 (Vacuolar protein sorting-associated protein 72 homolog): (RNAi) WBPaper00046695
- Y47G6A.36 (ncRNA): (RNAi) WBPaper00045829
- T07A9.14 (Small ribosomal subunit protein eS24): (RNAi) WBPaper00035215
- pals-22 (Retrotrans_gag domain-containing protein): (allele) WBPaper00056034
- unc-55 (Nuclear hormone receptor unc-55): (RNAi) WBPaper00046695
- ins-17 (Insulin-like peptide 17): (RNAi) WBPaper00035215
- nasp-1 (Protein NASP homolog 1): (RNAi) WBPaper00044013
- dpy-8 (Nematode cuticle collagen N-terminal domain-containing protein): (allele) WBPaper00061220
- atp-2 (ATP synthase subunit beta, mitochondrial): (RNAi) WBPaper00045829
- hlh-16 (BHLH domain-containing protein): (RNAi) WBPaper00046695
- rps-16 (Small ribosomal subunit protein uS9): (RNAi) WBPaper00035215
- B0412.6 (ncRNA): (RNAi) WBPaper00035215
- arr-1 (Beta-arrestin arr-1): (allele) WBPaper00041568
- glp-1 (glp-1/Notch intracellular domain): (allele) WBPaper00035490; (RNAi) WBPaper00036722
- F28D1.13 (ncRNA): (RNAi) WBPaper00035215
- R10E11.6 (EF-hand domain-containing protein): (allele) WBPaper00066743
- odr-7 (Nuclear hormone receptor family member odr-7): (allele) WBPaper00065541
- rps-26 (Small ribosomal subunit protein eS26): (RNAi) WBPaper00035215
- ubq-2 (Ubiquitin): (RNAi) WBPaper00045401
- bus-16: (allele) WB:WBVar00145007
- ngn-1 (Helix-loop-helix protein ngn-1): (RNAi) WBPaper00046695
- srf-3 (UDP-galactose/UDP-N-acetylglucosamine transporter srf-3): (RNAi) WBPaper00024246
- wdr-23 (DDB1- and CUL4-associated factor 11 homolog): (RNAi) WBPaper00040565
- daf-2 (Insulin-like receptor subunit beta;Protein kinase domain-containing protein;receptor protein-tyrosine kinase): (allele) WBPaper00035076
- cdc-25.1 (M-phase inducer phosphatase cdc-25.1): (RNAi) WBPaper00040565; (RNAi) WBPaper00044013; (RNAi) WBPaper00041045
- rps-21 (Small ribosomal subunit protein eS21): (RNAi) WBPaper00035215
- nol-6 (Nucleolar protein 6): (RNAi) WBPaper00035215
- glc-1 (Glutamate-gated chloride channel alpha): (allele) WBPaper00040740
- ced-3 (Cell death protein 3 subunit p17): (allele) WBPaper00035076
- rps-23 (Small ribosomal subunit protein uS12): (RNAi) WBPaper00035215
- che-1 (C2H2-type domain-containing protein;Transcription factor che-1): (allele) WBPaper00065541
- end-1 (GATA-type domain-containing protein): (RNAi) WBPaper00046695
- ain-1 (ALG-1 INteracting protein): (RNAi) WBPaper00040985
- unc-30 (Homeobox domain-containing protein;Homeobox protein unc-30): (allele) WBPaper00061439
- bus-4 (N-acetylgalactosaminide beta-1,3-galactosyltransferase): (allele) WB:WBVar00144924
- T01C3.11 (Spore coat protein;uncharacterized protein): (RNAi) WBPaper00035215
- rps-13 (Small ribosomal subunit protein uS15): (RNAi) WBPaper00035215
- T14B4.19 (Tantalus domain-containing protein): (allele) WBPaper00061220
- rps-18 (Small ribosomal subunit protein uS13): (RNAi) WBPaper00035215
- egl-9 (Hypoxia-inducible factor prolyl hydroxylase): (allele) WBPaper00003860; (allele) WBPaper00035580; (allele) WBPaper00037627
- akt-1 (Serine/threonine-protein kinase akt-1): (RNAi) WBPaper00032175
- bus-6 (Phosphatidylinositol-4,5-bisphosphate 4-phosphatase): (allele) WB:WBVar00144922
- hif-1 (Hypoxia-inducible factor 1;PAS domain-containing protein): (allele) WBPaper00035580
- F54F7.14 (Uncharacterized protein): (allele) WBPaper00048679
- dpy-9 (Nematode cuticle collagen N-terminal domain-containing protein): (allele) WBPaper00032031
- tbx-31 (Putative T-box protein 31): (RNAi) WBPaper00046695
- C16A3.11 (ncRNA): (RNAi) WBPaper00035215
- let-363 (Target of rapamycin homolog): (RNAi) WBPaper00045401
- unc-64 (Syntaxin-1A homolog): (RNAi) WBPaper00032267
- bus-5 (dTDP-D-glucose 4,6-dehydratase): (allele) WB:WBVar00144919
- mef-2 (MEF2 transcription factor homolog): (RNAi) WBPaper00046695
- atfs-1 (Stress activated transcription factor atfs-1): (allele) WBPaper00045829
- gsk-3 (Glycogen synthase kinase-3): (RNAi) WBPaper00040565
- fkh-10 (Fork-head domain-containing protein): (RNAi) WBPaper00046695
- let-7 (ncRNA): (allele) WBPaper00046672
- lab-1 (Long arms of the bivalent protein 1): (RNAi) WBPaper00046695
- nmur-1 (G-protein coupled receptors family 1 profile domain-containing protein): (allele) WBPaper00032196
- ptr-15 (SSD domain-containing protein): (allele) WB:WBVar00144940
- unc-24 (Band 7 domain-containing protein): (allele) WBPaper00061439
- bus-12 (uncharacterized protein): (allele) WB:WBVar00144965
- rps-14 (Small ribosomal subunit protein uS11): (RNAi) WBPaper00035215
- rps-29 (Small ribosomal subunit protein uS14): (RNAi) WBPaper00035215
- sod-3 (Superoxide dismutase): (allele) WBPaper00055320
- akt-2 (Serine/threonine-protein kinase akt-2): (RNAi) WBPaper00032175
- rpn-2 (26S proteasome non-ATPase regulatory subunit 1): (RNAi) WBPaper00045401
- rps-2 (Small ribosomal subunit protein uS5): (RNAi) WBPaper00035215
- bus-18 (Lysophosphatidylinositol acyltransferase 10): (allele) WB:WBVar00145002
- C08A9.3 (SID1 transmembrane family member 1): (allele) WBPaper00055320
- hsf-1 (Heat shock transcription factor hsf-1): (RNAi) WBPaper00028419
- str-182 (Seven TM Receptor): (allele) WBPaper00032196

Further genes annotated to more specific terms (35):
acs-3, bus-14, bus-19, bus-8A, C31C9.6, C50F4.8, clec-78, drd-50, drl-1, ect-2, egl-30, egl-5, egl-8, F53A9.8, hlh-30, irg-5, ksr-1, let-60, lin-25, lin-45, mek-2, mpk-1, pot-1, sid-3, srf-10,
srf-2, srf-5, srlf-30, sur-2, tax-4, thn-2, unc-42, unc-73, viro-2, ZK596.5

Phenotype: pathogen resistance increased
Animals are less prone to infection compared to control.
Identifier: WBPhenotype:0001014
Parent terms: is a organism pathogen response variant
Child terms with annotated genes: bacterially unswollen (44); pathogen adherence defect (11); viral resistance increased (6); fungal resistance increased (13)
